# WM88 SKIN TenPx32

Organism: Homo sapiens
Source: Enrichr library CCLE Proteomics 2020
Set type: proteins with high abundance in a cell line or tissue by mass spectrometry
Resource: https://portals.broadinstitute.org/ccle

Genes (1122):
NANP, FANCD2, SCAMP3, OTUD7A, GYG2, SLC12A9, RPS3A, USP8, NUDT3, LANCL1, EIF4E2, ARMC8, SLC5A3, MITF, CCND1, POLR3A, NPTX2, DSTYK, SMG1, CSE1L, ACTR3, TRRAP, CRNKL1, ATRN, GRB10,
SPG7, VPS36, TRIM2, PSMD3, CLCN7, CDC27, KIF16B, WDR26, SLC18B1, FAM120C, CDC23, EYA1, EDEM3, TMEM33, TRAPPC10, ITPR2, ASB1, ACVR1, ABCC8, VPS51, ACOX3, MAFF, UNC45A, PRKAG2, SAAL1,
UBE3C, NOC2L, SNF8, XRCC3, FASTKD2, SCRN3, ABCF2, CD22, RAB17, SUSD5, UBXN8, RPS9, AKT1, PPP2R5A, ZBTB8A, JOSD2, CHKA, GPS1, MPV17, SLC25A5, RPS2, FRMD5, PGAP6, RAB4A, XRN2,
TUBGCP4, TRIM9, UPP1, RAB5IF, RRP12, PALB2, ACY1, RPL36AL, EXOC2, HLA-DMA, SLC25A37, MYO5A, TRAPPC13, SLC37A3, DHX36, DHX30, HPN, RAB13, AMMECR1L, VGF, POLR1A, RPL10A, ARPC3, SLC25A15, AHSA1,
RPL36, PSMD12, ANKRD28, VKORC1, USP19, COG8, PIK3CD, PYGB, VAC14, RPL30, C5orf22, SNUPN, ALDH9A1, CLASP1, TMEM62, ISG20, TXLNG, LIN9, WDR91, THUMPD3, STUB1, GEMIN4, ERBB3, TBC1D7, DYNLL1,
VARS1, BZW2, CDC37, NT5DC3, TRIM5, HGSNAT, LAMA1, SLC30A1, MORC3, RWDD3, PRMT5, SMARCAL1, CD200, AP1S2, RPL18, LONP2, VAT1, ARFIP2, BROX, FBXL18, ARPC4, CDK5, PTAR1, LYST, CSPG4,
TRAF3, RPL29, TGFBR1, BCAP29, RPS6, GPNMB, ANAPC5, CHEK2, RHBDF1, SH3BP5, RPL26L1, CENPB, RASAL2, EML2, ALG1, CHD1L, PRR14L, TTC31, HLCS, PIGT, DERA, TRAPPC12, APH1A, TTC39C, HK2,
GTF2A2, LTAP1, PGGHG, RPL35, FMNL2, STXBP1, RRAGD, CERS2, FBXW8, RPL34, SSH1, ATP6V1C1, NDUFB3, FABP7, TSR3, SLC7A5, METTL18, TTI2, RNF31, RPL22, ADA2, SMPD1, FTSJ3, TARBP1, MYD88,
RPL37, ZFYVE1, KLHL36, ZNF622, PPP1R3D, RPS6KA6, RNMT, PRORP, TUBGCP2, ENOX1, TWNK, ST3GAL4, ATOX1, PDK1, ABHD17B, NEMF, FGGY, NUP155, ZBBX, SNX5, ATP6V0D2, EMC1, COG3, PIR, DARS2,
COPS2, FLVCR1, FYB1, RPS3, RAB38, TRAPPC11, FBXO44, MIMS1, ATP6V1A, SNX8, DPP9, ALG5, ANAPC2, EIF2S2, SAMD4A, RNPEP, KPNA1, MAP3K6, ZC3H7B, SND1, RPS10P5, ZYG11B, KLHDC2, NF1, FAM20B,
ANXA5, CCNH, ALG11, ANKRD13C, RPS11, OGFR, TBC1D22A, GPN1, COLGALT1, SLC25A52, S100A1, MED16, TMEM135, ASCC2, CDS2, DENND5B, TSPAN14, TRAPPC8, SLC35B2, SLC19A1, TMEM167A, FRMD4B, TBC1D10A, DOCK7, GCN1,
RBBP9, RIPK4, FKBP1A, HERC2, TRIM39, RAB5C, ZNF704, TNS2, SLC39A3, PTCD2, RABGGTA, RAD51C, PPP2R5D, REV3L, RRM1, BTBD1, IGSF8, KBTBD7, NAA15, ANAPC7, WASHC4, PRKACB, AP1G1, POLR2H, NAIP,
NHSL1, BAK1, MOCS3, TYRO3, COMMD7, SLC6A15, RPL21, BAX, MAGEC2, POLR2B, BECN1, FBXO9, ARL5A, MMS19, CYP51A1, SHPK, GAGE7, TMX4, INTS7, EIF3L, XPO5, AGAP3, ARPC1B, JAK3, HLA-DRB3,
MINDY3, TSNAX, TUBGCP3, ENTPD6, IMPACT, DIP2A, UGGT1, SRGAP2, GSN, ADSS2, ZFAT, YKT6, CUL7, S100B, PFKFB2, ADISSP, YPEL5, RPL24, TBC1D20, TIGAR, CYP3A7, MOB2, INTS4, RPL27, BACE2,
TMEM201, CTSA, ARV1, TYW5, SLC25A13, HLA-DQA1, AP3D1, MR1, TRPV4, PMEL, STK11IP, WDR81, MRPS30, PCMTD2, KNOP1, MLANA, ABHD17A, DENND5A, LTN1, CA14, TNPO3, TMEM223, NAGLU, PRKCD, SENP6,
GPR180, TTC7B, LYPLAL1, SLC11A2, AP4E1, RPS26, DPP8, PPP2R5C, SNX4, CUL9, PSMD13, COL6A5, DBNDD1, POLR3G, BTRC, SEPTIN4, LZTS1, DPH6, RPAP1, AP5Z1, PPM1F, XPO1, ATG14, RAB27A, ALKBH1,
TMEM192, BNIP2, SOX10, DPM3, DYNC1H1, NIPA2, RPS10, INTS5, ACTR2, SPATA20, CEACAM1, PFKM, DIS3L2, CDK16, WNK4, HLA-DMB, AP5S1, RNF24, FIS1, MTX1, TEX264, VPS54, COG1, DOCK1, IFT81,
RPL35A, PLEKHA8, LOXL4, CCDC22, RAB6B, DEDD, NRDC, EDNRB, TCF7L2, LAPTM4B, PRELID3B, TELO2, IPPK, BRI3, HSD17B7, SDAD1, INTS3, SMYD2, SPRY1, ORC5, DPM1, RPGR, MAPK1, NCSTN, SFRP1,
RELCH, HSP90AB1, MEA1, CCNE1, ST6GAL1, CDK18, PGM1, CERT1, CHSY1, RPL13, PMM1, MBTPS2, PSEN2, FZR1, RAB3GAP2, ABTB2, AP3M1, PCGF3, SBNO1, ARHGEF11, SEC61A2, MOCOS, UBE3A, AKT3, QARS,
PLA2G4A, CHMP2A, ADSS1, ACAN, SFXN3, CCDC93, ANKRD44, CTR9, LRP2, ZFYVE26, RABL2B, SCAPER, SPIRE1, TANC1, CTU1, POGLUT1, RPL10, MGAM, CCNQ, CHM, GTF2H3, EPB41L4B, VPS35, VPS33A, IL1R1,
PSMD6, EMC3, PPIP5K1, PRMT2, HSP90AA1, HERC1, VPS26C, RNF123, ODR4, NAA25, CCZ1, RFT1, GZF1, SPG21, PANK1, ECD, PI4K2A, SIGMAR1, TRAPPC1, POLR3E, RENBP, CHMP7, INPP5F, RPL4, XRCC5,
RAB29, ANKRD52, PREP, MAGEA4, PRKD1, AP3S2, EIF2S1, MTCH1, GRAMD4, RABGGTB, ATIC, GTPBP2, SLC20A1, ATG2B, ANKS1B, PRUNE1, VPS18, MAPK6, FBXO7, MAP3K4, NF2, SNX24, TFAP2C, DIP2B, RPS7,
CDK2, VIPAS39, EIF2S3, PHKA2, VPS16, ITPKB, DYRK1A, RALBP1, ACOT7, CUL1, SLC67A2, DYM, RAB5B, DARS1, VARS2, PCID2, ESRRA, KDM1B, PHLDA3, ARPC2, MAP2K3, AFG3L2, GDAP1, SLC1A4, SRPK2,
KDR, GPAT4, XYLT1, GAREM1, OGFOD1, VPS50, GAPVD1, ST3GAL6, ATP6V1H, RHBDD2, VPS35L, METTL13, HDHD2, SLC26A11, DUSP14, SCYL3, WWTR1, LPGAT1, FASTKD1, DROSHA, SFT2D2, RPS13, CDC16, EIF4G1, UCHL5,
ERCC3, DCT, TAF6L, OSBPL1A, RPS4X, INTS10, TM7SF3, DDX18, RIN3, CIAO1, POLR3B, TAPT1, ASTE1, C1GALT1C1, TRMT2A, SLC9A8, NPL, RAB5A, ACP5, ASCC1, C7orf25, VPS41, MRPL16, FANCI, B4GALT6,
RPL7A, PLCG1, NEU3, POLR3C, C11orf96, STAT3, DOP1A, TRIM3, IPO13, TP53RK, KLHL21, WDSUB1, ARHGAP12, RPS6KA3, NBL1, DYNLT3, NEDD4L, RPL23A, TTYH2, NKRF, ABL2, PTGR3, ATP6V1B2, ZCCHC3, IARS2,
CERS1, PEX16, EIF3D, RIPK1, TMEM164, CTAG2, XPO6, TIPRL, TAFAZZIN, SEC24B, CSNK2A1, MYH10, AKT2, MPG, SGCD, PAGE5, SRPRB, TTL, CEMIP2, GNPAT, CEBPZ, MSANTD3, RETREG2, GAS2L3, KIAA0319L,
RPL9, EMC6, KIFAP3, PRMT7, PSMD1, FASTKD5, MAGEA6, PSME4, GANC, THEM4, COQ10B, TFB2M, METTL21A, ABCD1, TMEM230, PPP6C, GART, AP5M1, CHSY3, MYNN, UBR1, ARFGEF2, METTL9, SBF2, SLC25A6,
CHML, CMTM5, COL22A1, MAF, VWA1, APMAP, ITGA9, TMEM9B, ATP6V0D1, CNST, MKLN1, ATP6V1D, USP9X, TMEM181, SLC25A12, ADIPOR1, XPO4, XYLB, EML3, EIF3B, CDKL5, PIKFYVE, RPS18, CUL4A, HSPA2,
SESTD1, CNNM1, XBP1, SLC5A6, RNH1, CHN2, ANAPC4, FASTK, DEGS1, RPL6, KIF13A, AP5B1, DHX38, RARS1, RPL18A, RPL15, CTAG1A, SNX1, DENND10, RPL3, PRDX6, TBC1D16, GTSF1, NPRL3, HPS5,
BRSK2, TUT1, HLA-DRB5, RAB3GAP1, RPS24, HSPBP1, OSBPL6, DDX20, EIF3H, ASB9, ARIH2, HLA-DPB1, RAB7A, PIK3R4, CHST11, EPHA3, SOWAHC, SLC23A2, PIGN, PACSIN2, SYTL5, APOBEC3D, METTL2A, INTS8, GPAA1,
PRKAG1, RPL36A, VPS53, ENOSF1, SNX10, FIG4, CIAO2A, GNPTAB, ASCC3, B3GNT7, INSIG2, MLPH, NPRL2, PRMT3, AMMECR1, NMD3, GTF2H2, RLBP1, RPL27A, EIF4A1, RIMOC1, MYH15, MAPK3, PRKCQ, LDHA,
SFT2D1, RPL31, PRKACG, FMN1, CLMN, STK35, MPPED2, STX6, VMA21, EOGT, FARP2, PARL, SMARCAD1, RRN3, MLH1, EIF3A, ANAPC1, ADAT1, PFKFB4, RPL32, EIF3C, WDR45, SECISBP2L, XRCC6, CAMSAP2,
SLC26A2, DDX19A, GLCE, EIF3E, UBE4B, EYA4, BIRC6, SEMA6D, COG4, UBE2Q1, PCNX3, UEVLD, HAGHL, TCEANC2, TRIP12, RAB3A, HSPA6, TSPO, CDK7, MAP4K5, PARG, LCMT2, ZC3H7A, WIPI1, MID1,
SLC39A1, POLR1B, MAPKAP1, SNX27, ELP2, RPS16, GALK2, PI4KB, MICAL3, IVNS1ABP, UVSSA, QDPR, OTULIN, PRKD3, PIDD1, LMBR1, MAPKAPK5, MAPDA, SPRED1, GRK5, SOAT1, POLH, ATP6V0C, EEF2KMT, FBXO22,
RALGAPA1, IPO9, WDFY1, ARMC9, POLR3F, N4BP2L1, HK3, PLCD1, CMTM7, PIK3C3, DNAJC13, ARF3, URB2, CCDC71L, FEM1B, PCBP4, ATG9A, RANBP10, PSMG2, EIF3M, SUGCT, FITM2, DUSP4, GPN3, PPP6R3,
VPS13C, POMGNT1, GTF2H4, NDUFC1, ERCC2, CPVL, GDAP2, TMEM179B, DUSP12, KBTBD2, GPN2, PTPRB, CNTNAP2, PRR5, DMWD, SGK3, NES, PANK2, ITPK1, TIMM23, PSMD11, FASTKD4, CNIH4, CLCN2, IPO7,
EIF3K, PTTG1IP, PXMP4, PSMB1, EIF2AK4, AQR, NUP188, PRUNE2, SLC33A1, ALDH1A3, DDX19B, CLCN5, FNTB, ARAP3, ULK3, SASH1, SMYD3, ELOVL4, PAIP1, RO60, GAK, SLC39A6, PDCD10, CLEC16A, HIRA,
GSK3B, RNASEL, INTS1, OSBPL11, NCKAP1, HEXA, EIF2B1, RNF14, PIK3R6, WDR46, SACM1L, ZFYVE27, CHID1, PSME3, EDEM2, SYNJ1, PLP1, RDH11, PRIMPOL, HEATR5A, EDRF1, TSC2, NARS1, CCNDBP1, TMEM219,
INTS11, TYW2, DMXL2, FEZ1, RETREG1, RPS8, LMF2, NKIRAS1, MTOR, SSR3, BRAF, CLASP2, TTI1, AP4M1, RHOQ, APOD, GDF15, ETF1, SPG11, GGA2, ACSL3, RUVBL2, HECTD1, DAAM1, SELENOO,
TRAPPC4, MAK16, SNX9, COMMD5, LPIN1, RPL28, MFSD1, RPL17, ACTR3B, HARS1, UVRAG, ACTL8, ADSL, B3GLCT, RER1, ISG20L2, RPL13A, SLC67A1, URGCP, CA8, KAT2B, TOR1AIP1, ELAC1, SMG7, AAMP,
IPMK, SLC27A3, BZW1, CBX6, MAP3K3, AAR2, MARVELD1, PPP1R37, FIGNL1, MRPS5, SKAP2, CDK3, NUDT16, PARN, MON2, TOMM40L, PSMG1, CCNC, RPL37A, MAGEA2, ARHGEF26, HPS3, COPS3, RPL19, OTUD7B,
CHPF, CSNK1E, SCCPDH, SLC25A31, PRELID1, CDC123, CHKB, SLC66A2, SELENOI, RPL26, RAP1GDS1, RWDD2B, WDR7, FDPS, ABHD15, MELTF, LANCL2, LGALS3, PCSK2, SPRY4, VPS25, WSB1, PYGL, NAA35, SENP3,
SELENOW, CPEB2, LIMK2, TIMM21, CAMK4, GFOD1, DHX34, CDK9, RPL7, APBB1, MTBP, GAN, COG7, MORF4L2, GALE, URB1, MAEA, MMP15, UBLCP1, ARMH3, ARHGAP5, MREG, CHST10, ATP6V0A1, PLOD3,
TSN, TBPL1, TRIM13, KLHL11, VAMP7, AHCY, SH3D19, PFKFB3, ORC4, CLCN4, SLC25A17, HAPLN3, PIK3C2A, GNPDA1, SLC25A44, OCRL, ARNT2, RRP8, RUSF1, ADAMTS15, HTT, RPL5
